Compounds and their targets, Probes & Drugs
Organism: Homo sapiens

PD145836: XIAP (biochemical pActivity 6.94)
PD144935: XIAP (biochemical pActivity 6.96)
PD145529: XIAP (biochemical pActivity 6.96)
PD145543: XIAP (biochemical pActivity 6.96)
PD147648: XIAP (biochemical pActivity 6.96)
PD128919: XIAP (biochemical pActivity 7.02)
PD134215: XIAP (biochemical pActivity 7.06; cellular pActivity 7.43); BIRC2 (cellular pActivity 8.62)
PD147396: XIAP (biochemical pActivity 7.09)
PD082301: XIAP (biochemical pActivity 7.11)
PD147776: XIAP (biochemical pActivity 7.14)
PD145516: XIAP (biochemical pActivity 7.17)
PD070492: XIAP (biochemical pActivity 7.21); BIRC2 (biochemical pActivity 8.77)
PD145682: XIAP (biochemical pActivity 7.22)
PD084103: XIAP (biochemical pActivity 7.24)
PD084441: XIAP (biochemical pActivity 7.24)
PD085173: XIAP (biochemical pActivity 7.24)
PD070486: XIAP (biochemical pActivity 7.26); BIRC2 (biochemical pActivity 8.54)
PD081905: XIAP (biochemical pActivity 7.28)
PD082753: XIAP (biochemical pActivity 7.28)
PD134219: XIAP (biochemical pActivity 7.2; cellular pActivity 7.16); BIRC2 (cellular pActivity 8.62)
PD080929: XIAP (biochemical pActivity 7.33)
PD082724: XIAP (biochemical pActivity 7.33)
PD146066: XIAP (biochemical pActivity 7.33)
SM-164: XIAP (biochemical pActivity 7.35; cellular pActivity 8.41); BIRC3 (biochemical pActivity 8.38); BIRC2 (biochemical pActivity 8.34)
PD070489: XIAP (biochemical pActivity 7.36)
PD080981: XIAP (biochemical pActivity 7.36)
PD070487: XIAP (biochemical pActivity 7.36); BIRC2 (biochemical pActivity 8.77)
PD134206: XIAP (biochemical pActivity 7.36; cellular pActivity 6.92); BIRC2 (cellular pActivity 8.12)
PD082237: XIAP (biochemical pActivity 7.39)
PD172256: XIAP (biochemical pActivity 7.4); RIPK2 (biochemical pActivity 8.8); BIRC3 (biochemical pActivity 8.1)
PD146869: XIAP (biochemical pActivity 7.41)
PD005965: XIAP (biochemical pActivity 7.46)
PD070484: XIAP (biochemical pActivity 7.52); BIRC2 (biochemical pActivity 8.72)
PD146593: XIAP (biochemical pActivity 7.52; cellular pActivity 5.58); BIRC2 (biochemical pActivity 8.52); BIRC3 (biochemical pActivity 8.23)
ML101 Analog: XIAP (biochemical pActivity 7.55)
PD147703: XIAP (biochemical pActivity 7.62)
PD070483: XIAP (biochemical pActivity 7.62); BIRC2 (biochemical pActivity 8.42)
PMID25980951-Compound-39: XIAP (biochemical pActivity 7.63)
PD082089: XIAP (biochemical pActivity 7.64); BIRC2 (biochemical pActivity 8.96)
PD070493: XIAP (biochemical pActivity 7.72); BIRC2 (biochemical pActivity 8.46)
